# cAMP-dependent protein kinase complex

Organism: Candida dubliniensis CD36
Source: Gene Ontology annotations
Aspect: cellular component
Evidence codes: IEA electronic annotation

An enzyme complex, composed of regulatory and catalytic subunits, that catalyzes protein phosphorylation. Inactive forms of the enzyme have two regulatory chains and two catalytic chains; activation by cAMP produces two active catalytic monomers and a regulatory dimer.

Genes annotated directly (1):
- BCY1 (cAMP-dependent protein kinase regulatory subunit): part of, IEA

Identifier: GO:0005952
Synonyms: 3',5' cAMP-dependent protein kinase complex; 3',5'-cAMP-dependent protein kinase complex; adenosine 3',5'-cyclophosphate-dependent protein kinase complex; cyclic AMP-dependent protein kinase complex
Parent terms: is a intracellular protein-containing complex; is a serine/threonine protein kinase complex
